# MEPHENTERMINE

Organism: Homo sapiens
Source: Probes & Drugs

Targets (12):
- ADRA1A (adrenoceptor alpha 1A): biochemical pActivity 6.19
- ADRA1B (adrenoceptor alpha 1B): agonist
- ADRA1D (adrenoceptor alpha 1D): agonist
- ADRA2A (adrenoceptor alpha 2A): agonist
- ADRA2B (adrenoceptor alpha 2B): agonist
- ADRA2C (adrenoceptor alpha 2C): agonist
- ADRB1 (adrenoceptor beta 1): agonist
- ADRB2 (adrenoceptor beta 2): agonist
- ADRB3 (adrenoceptor beta 3): agonist
- CYP2D6 (cytochrome P450 family 2 subfamily D member 6 (gene/pseudogene)): biochemical pActivity 5.0
- DRD2 (dopamine receptor D2): agonist
- LMNA (lamin A/C): biochemical pActivity 8.49
